Relations of Homo sapiens SCDP1 in curated interaction databases, through Pathway Commons

SCDP1 interacts with RIGI (BioGRID) [PMID 32513696].